# diplotene absent during oogenesis

Organism: Caenorhabditis elegans
Source: WormBase phenotype annotations

The diplotene stage is not observed in developing oocytes. Diplotene is a cell cycle process comprising the steps by which a cell progresses through the fourth stage of prophase I in meiosis, in which the homologous chromosomes begin to separate and the synaptonemal complex dissolves.

Genes whose perturbation gives this phenotype (117):
- F28C6.11 (ncRNA): (RNAi) WBPaper00038381
- R151.13 (ncRNA): (RNAi) WBPaper00038381
- rps-10 (Plectin/eS10 N-terminal domain-containing protein): (RNAi) WBPaper00038381
- tads-1 (Replication termination factor 2): (RNAi) WBPaper00038381
- trcs-2 (TRansport of membrane to Cell Surface): (RNAi) WBPaper00038381
- rpl-17 (Large ribosomal subunit protein uL22): (RNAi) WBPaper00038381
- eif-2beta (Eukaryotic translation initiation factor 2 subunit 2): (RNAi) WBPaper00038381
- nmt-1 (Glycylpeptide N-tetradecanoyltransferase;putative glycylpeptide N-tetradecanoyltransferase): (RNAi) WBPaper00038381
- mog-5 (putative pre-mRNA-splicing factor ATP-dependent RNA helicase mog-5): (RNAi) WBPaper00038381
- F28D1.13 (ncRNA): (RNAi) WBPaper00038381
- tbg-1 (Tubulin gamma chain): (RNAi) WBPaper00038381
- rps-19 (Small ribosomal subunit protein eS19): (RNAi) WBPaper00038381
- sec-24.1 (Protein transport protein Sec24C): (RNAi) WBPaper00038381
- E03H4.8 (COPA/B second beta-propeller domain-containing protein): (RNAi) WBPaper00038381
- snr-5 (putative small nuclear ribonucleoprotein F): (RNAi) WBPaper00038381
- rpsa-1 (Small ribosomal subunit protein uS2): (RNAi) WBPaper00038381
- rpl-39 (Large ribosomal subunit protein eL39): (RNAi) WBPaper00038381
- rps-16 (Small ribosomal subunit protein uS9): (RNAi) WBPaper00038381
- rps-9 (Small ribosomal subunit protein uS4): (RNAi) WBPaper00038381
- rpl-13 (Large ribosomal subunit protein eL13): (RNAi) WBPaper00038381
- trcs-1 (Alpha/beta hydrolase fold-3 domain-containing protein): (RNAi) WBPaper00038381
- eif-3.C (Eukaryotic translation initiation factor 3 subunit C): (RNAi) WBPaper00038381
- atp-1 (ATP synthase subunit alpha, mitochondrial): (RNAi) WBPaper00038381
- cap-1 (F-actin-capping protein subunit alpha): (RNAi) WBPaper00038381
- his-61 (Histone H2A): (RNAi) WBPaper00038381
- sar-1 (Small COPII coat GTPase SAR1): (RNAi) WBPaper00038381
- inx-8 (Innexin-8): (RNAi) WBPaper00038381
- rps-8 (Small ribosomal subunit protein eS8): (RNAi) WBPaper00038381
- R151.11 (ncRNA): (RNAi) WBPaper00038381
- K11H12.12 (ncRNA): (RNAi) WBPaper00038381
- lin-41 (Protein lin-41): (RNAi) WBPaper00038381
- rrsr-1 (Ribosome biogenesis regulatory protein homolog): (RNAi) WBPaper00038381
- snr-6 (putative small nuclear ribonucleoprotein E): (RNAi) WBPaper00038381
- C03H5.10 (ncRNA): (RNAi) WBPaper00038381
- rpl-6 (Large ribosomal subunit protein eL6): (RNAi) WBPaper00038381
- noca-1 (Non-centrosomal microtubule array protein 1): (RNAi) WBPaper00038381
- atp-4 (ATP synthase-coupling factor 6, mitochondrial): (RNAi) WBPaper00038381
- eftu-2 (Tr-type G domain-containing protein): (RNAi) WBPaper00038381
- mek-2 (Dual specificity mitogen-activated protein kinase kinase mek-2): (RNAi) WBPaper00038381
- copd-1 (putative coatomer subunit delta): (RNAi) WBPaper00038381
- snr-7 (putative small nuclear ribonucleoprotein G): (RNAi) WBPaper00038381
- rps-3 (Small ribosomal subunit protein uS3): (RNAi) WBPaper00038381
- rab-1 (RAB family): (RNAi) WBPaper00038381
- rps-5 (Small ribosomal subunit protein uS7): (RNAi) WBPaper00038381
- spk-1 (Serine/threonine-protein kinase spk-1): (RNAi) WBPaper00038381
- hmgs-1 (Hydroxymethylglutaryl-CoA synthase): (RNAi) WBPaper00038381
- T05H4.11 (DUF4706 domain-containing protein): (RNAi) WBPaper00038381
- fasn-1 (Fatty acid synthase): (RNAi) WBPaper00038381
- rpl-31 (Large ribosomal subunit protein eL31): (RNAi) WBPaper00038381
- Y48G8AL.7 (Origin recognition complex subunit 6): (RNAi) WBPaper00038381
- rps-20 (Small ribosomal subunit protein uS10): (RNAi) WBPaper00038381
- ubq-2 (Ubiquitin): (RNAi) WBPaper00038381
- arf-1 (ADP-ribosylation factor 1-like 2): (RNAi) WBPaper00038381
- rpl-10a (Large ribosomal subunit protein uL1): (RNAi) WBPaper00038381
- mup-4 (Transmembrane matrix receptor MUP-4): (RNAi) WBPaper00038381
- rps-15 (Small ribosomal subunit protein uS19): (RNAi) WBPaper00038381
- copa-1 (Coatomer subunit alpha): (RNAi) WBPaper00038381
- rps-27A (Ubiquitin-like protein 1): (RNAi) WBPaper00038381
- inx-14 (Innexin-14): (RNAi) WBPaper00038381
- Y32G9B.1 (DUF148 domain-containing protein;Ntox28 domain-containing protein;STI1 domain-containing protein): (RNAi) WBPaper00038381
- ani-2 (Anillin-like protein 2): (RNAi) WBPaper00038381
- rps-2 (Small ribosomal subunit protein uS5): (RNAi) WBPaper00038381
- lsm-5 (U6 snRNA-associated Sm-like protein LSm5): (RNAi) WBPaper00038381
- rbx-1 (RING-box protein 1): (RNAi) WBPaper00038381
- eef-1A.1 (Elongation factor 1-alpha): (RNAi) WBPaper00038381
- rps-26 (Small ribosomal subunit protein eS26): (RNAi) WBPaper00038381
- rpl-30 (Large ribosomal subunit protein eL30): (RNAi) WBPaper00038381
- H06I04.8 (ncRNA): (RNAi) WBPaper00038381
- kdp-1 (KASH (Klarsicht/ANC-1/Syne Homology) Domain Protein): (RNAi) WBPaper00038381
- rps-21 (Small ribosomal subunit protein eS21): (RNAi) WBPaper00038381
- pat-4 (Integrin-linked protein kinase homolog pat-4): (RNAi) WBPaper00038381
- erfa-1 (Eukaryotic peptide chain release factor subunit 1): (RNAi) WBPaper00038381
- his-68 (Histone H2A): (RNAi) WBPaper00038381
- hmgr-1 (3-hydroxy-3-methylglutaryl coenzyme A reductase): (RNAi) WBPaper00038381
- rpl-12 (Large ribosomal subunit protein uL11): (RNAi) WBPaper00038381
- vps-4 (vesicle-fusing ATPase): (RNAi) WBPaper00038381
- rpl-15 (Large ribosomal subunit protein eL15): (RNAi) WBPaper00038381
- vha-4 (V-type proton ATPase 21 kDa proteolipid subunit c''): (RNAi) WBPaper00038381
- his-65 (Histone H2A): (RNAi) WBPaper00038381
- rps-6 (Small ribosomal subunit protein eS6): (RNAi) WBPaper00038381
- pcf-11 (CID domain-containing protein;Polyadenylation and cleavage factor homolog 11): (RNAi) WBPaper00038381
- chs-1 (Chitin synthase chs-1): (RNAi) WBPaper00038381
- C05C8.7 (mannose-6-phosphate isomerase): (RNAi) WBPaper00038381
- hsp-1 (Heat shock protein hsp-1): (RNAi) WBPaper00038381
- rps-23 (Small ribosomal subunit protein uS12): (RNAi) WBPaper00038381
- rpl-19 (Large ribosomal subunit protein eL19): (RNAi) WBPaper00038381
- gld-1 (Female germline-specific tumor suppressor gld-1): (RNAi) WBPaper00038381
- inx-9 (Innexin): (RNAi) WBPaper00038381
- snr-4 (putative small nuclear ribonucleoprotein Sm D2): (RNAi) WBPaper00038381
- npp-7 (RanBP2-type domain-containing protein): (RNAi) WBPaper00038381
- rps-3A (Small ribosomal subunit protein eS1): (RNAi) WBPaper00038381
- H06I04.9 (ncRNA): (RNAi) WBPaper00038381
- his-47 (Histone H2A): (RNAi) WBPaper00038381
- rplp-0 (Large ribosomal subunit protein uL10): (RNAi) WBPaper00038381
- R151.12 (ncRNA): (RNAi) WBPaper00038381
- T01C3.11 (Spore coat protein;uncharacterized protein): (RNAi) WBPaper00038381
- rpl-9 (Large ribosomal subunit protein uL6): (RNAi) WBPaper00038381
- ctps-1 (CTP synthase): (RNAi) WBPaper00038381
- rpl-26 (Large ribosomal subunit protein uL24): (RNAi) WBPaper00038381
- csn-6 (COP9 signalosome complex subunit 6): (RNAi) WBPaper00038381
- K11H12.13 (ncRNA): (RNAi) WBPaper00038381
- lpin-1 (LNS2/PITP domain-containing protein): (RNAi) WBPaper00038381
- tba-1 (Tubulin alpha chain): (RNAi) WBPaper00038381
- erfa-3 (GTP-eEF1A C-terminal domain-containing protein;Tr-type G domain-containing protein): (RNAi) WBPaper00038381
- vha-19 (V-type proton ATPase subunit S1): (RNAi) WBPaper00038381
- wee-1.3 (Membrane-associated tyrosine- and threonine-specific cdc2-inhibitory kinase wee-1.3): (RNAi) WBPaper00038381
- paa-1 (putative serine/threonine-protein phosphatase PP2A regulatory subunit): (RNAi) WBPaper00038381
- mpk-1 (Mitogen-activated protein kinase mpk-1): (RNAi) WBPaper00038381; (RNAi) WBPaper00031318
- eif-2gamma (protein-synthesizing GTPase): (RNAi) WBPaper00038381
- rps-7 (Small ribosomal subunit protein eS7): (RNAi) WBPaper00038381
- dhc-1 (Dynein heavy chain, cytoplasmic): (RNAi) WBPaper00038381
- eif-3.I (Eukaryotic translation initiation factor 3 subunit I;Serine-threonine kinase receptor-associated protein): (RNAi) WBPaper00038381
- ZC434.4 (Ribosomal RNA-processing protein 7 homolog): (RNAi) WBPaper00038381
- ostb-1 (Dolichyl-diphosphooligosaccharide--protein glycosyltransferase 48 kDa subunit): (RNAi) WBPaper00038381
- ran-1 (GTP-binding nuclear protein ran-1): (RNAi) WBPaper00038381
- his-57 (Histone H2A): (RNAi) WBPaper00038381
- vha-11 (V-type proton ATPase subunit C): (RNAi) WBPaper00038381

Identifier: WBPhenotype:0001954
Parent terms: is a diplotene progression during oogenesis variant
